Organism: Homo sapiens
Source: MSigDB 2026.2.Hs, GO molecular function

Members (201):
FBXO42, KLHL20, IPP, KLHL2, LZTR1, KLHL40, UBR4, ZSWIM8, KLHL5, KEAP1, KIF12, LALBA, PPP2R2A, KCTD17, KLHL6, A1CF, FBXW7, KLHDC1, KLHL7, EPC1, KLHL41, FBXO38, KBTBD6, APPBP2, KLHL23,
KLHDC2, CDC27, NMNAT2, KLHL24, PEF1, ENC1, ARRDC1, KLHL22, PRAMEF6, TNFAIP1, PRAMEF2, KLHL25, ADRM1, PRAMEF19, FBXO4, KLHL8, KLHL9, PCMTD1, KBTBD3, ASB9, PIK3R1, CDC16, PRAMEF7, FZR1, KLHL1,
FBXL12, FBXO45, SMAD6, FBXO31, KBTBD2, KLHL18, PPP2R2D, KLHL11, FBXO7, LRRC75A, FBXO28, KBTBD8, FBXO48, FBXW11, KLHL4, SKP2, FBXO9, FEM1A, RAB40A, KLHDC10, FBXO32, KLHL13, PRAMEF15, IVNS1ABP, KLHL35,
KLHL3, KLHL12, FBXL2, ERCC8, FBXL4, FBXO10, HERPUD1, TUT1, PABPN1, TRIM55, SPSB4, FBXO11, FBXL6, FBXL8, DET1, FBXO46, FEM1C, WDR6, RRAGC, VHL, PRAMEF12, AMBRA1, FBXW8, PRAMEF11, PRAMEF1,
RBM46, MAPKAP1, CDC20, ANAPC7, FEM1B, ASB18, FBXL19, PRAMEF13, QTRT2, FBXO3, KLHL28, GFI1, PRAMEF26, PRAMEF10, CDC50A, PRAMEF33, PRAMEF9, EME2, PRAMEF5, SMAD7, ANKRD9, PRAMEF27, FBXO24, MAGI3, CDC50B,
ARMC5, DCAF13, DTX3L, AXIN1, RBM47, HPF1, PDCD6, RICTOR, SPSB1, ASB7, HSP90AA1, SPSB3, PRAMEF4, KLHL30, CDK5RAP3, KBTBD7, KLHL21, RHOBTB2, KLHL32, KLHL17, SPSB2, KLHL36, SOCS7, DCAF12, KLHL10,
TRPC4AP, CCNF, RPTOR, SKP1, FBXO39, KCTD13, PRAMEF8, KLHL38, ASB15, ASB16, PAQR3, PRAMEF17, KLHL26, FBXL17, PRAMEF18, ASB11, FBXL3, PRAMEF20, PRAME, CRBN, ARRDC4, KLHL29, NMNAT1, PRAMEF14, PRR3,
RAB40B, FBXO44, PRAMEF25, ZNRD2, BTRC, SOCS2, ASB1, RAB40AL, SH3BGRL, PRAMEF22, LRRC58, KCTD10, KBTBD12, DCAF1, FBXL21P, CDC23, FBXO22, WDR77, RAB40C, CCIN, FBXW4, GAN, SEL1L, PPP1R10, KLHDC3,
KLHL15

Set: GOMF_ENZYME_SUBSTRATE_ADAPTOR_ACTIVITY
enzyme-substrate adaptor activity
Exact source: GO:0140767
